Phenotype: sterol induced dauer formation variant
Species: Caenorhabditis elegans
Database: WormBase phenotype annotations
Description: Variations in the processes that facilitate/permit dauer entry when exposed to specific sterol molecules, compared to control.
Identifier: WBPhenotype:0001847
Parent terms: is a dauer induction variant
Child terms with annotated genes: dauer pheromone sensation variant (4)

Genes whose perturbation gives this phenotype (1):
- daf-12 (Nuclear hormone receptor HR3;Nuclear hormone receptor family member daf-12): (allele) WBPaper00034639

Further genes annotated to more specific terms (4):
- egl-4 (cGMP-dependent protein kinase;cGMP-dependent protein kinase egl-4)
- egl-40
- ttx-1 (Homeobox protein ttx-1)
- unc-104 (Kinesin-like protein unc-104)
